# Elevated expression in Cone photoreceptor cells (cell type) (part 1 of 2)

Organism: Homo sapiens
Source: Human Protein Atlas

Genes (704):
- EPB41L3 (erythrocyte membrane protein band 4.1 like 3): (cell type enhanced, 461.6 nCPM)
- OR1B1: (cell type enhanced, 2.1 nCPM)
- TBC1D10A: (cell type enhanced, 55.9 nCPM)
- MAP2: (cell type enhanced, 2546.2 nCPM)
- SANBR (SANT and BTB domain regulator of CSR): (cell type enhanced, 99.4 nCPM)
- ABCA7: (cell type enhanced, 289.8 nCPM)
- HCN1: (cell type enhanced, 1863.1 nCPM)
- RABL3: (cell type enhanced, 200.8 nCPM)
- GRK4: (cell type enhanced, 219.4 nCPM)
- TULP1: (group enriched, 370.6 nCPM)
- VOPP1: (cell type enhanced, 1262.8 nCPM)
- ISL2: (cell type enhanced, 16.6 nCPM)
- CACNA1F (calcium voltage-gated channel subunit alpha1 F): (group enriched, 130.4 nCPM)
- GPR151: (cell type enhanced, 2.1 nCPM)
- FMN2: (cell type enhanced, 546.5 nCPM)
- BRINP1: (cell type enhanced, 184.2 nCPM)
- MESP2: (cell type enhanced, 22.8 nCPM)
- USP9Y: (cell type enhanced, 474.1 nCPM)
- CADM1: (cell type enhanced, 1409.7 nCPM)
- CHRNA5: (cell type enhanced, 60.0 nCPM)
- PHF24: (cell type enhanced, 47.6 nCPM)
- RNF157: (cell type enhanced, 236.0 nCPM)
- MDGA1: (cell type enhanced, 60.0 nCPM)
- ACTL6B: (group enriched, 18.6 nCPM)
- TACR1: (cell type enhanced, 161.5 nCPM)
- WDR31: (cell type enhanced, 76.6 nCPM)
- MLYCD: (cell type enhanced, 29.0 nCPM)
- LRRC24 (leucine rich repeat containing 24): (cell type enhanced, 35.2 nCPM)
- KCTD15: (cell type enhanced, 29.0 nCPM)
- TAFA3: (cell type enhanced, 105.6 nCPM)
- NXNL2 (nucleoredoxin like 2): (cell type enhanced, 22.8 nCPM)
- ANO3: (cell type enhanced, 70.4 nCPM)
- DPF3: (cell type enhanced, 724.5 nCPM)
- LRP4: (cell type enhanced, 200.8 nCPM)
- PLEKHH1: (cell type enhanced, 109.7 nCPM)
- SVOP: (cell type enhanced, 142.8 nCPM)
- CEP120: (cell type enhanced, 138.7 nCPM)
- ENSG00000131152: (cell type enhanced, 16.6 nCPM)
- MOK: (cell type enhanced, 271.2 nCPM)
- ARID3B: (cell type enhanced, 140.8 nCPM)
- MTHFD1L (methylenetetrahydrofolate dehydrogenase (NADP+ dependent) 1 like): (cell type enhanced, 585.8 nCPM)
- RAB17: (cell type enhanced, 113.9 nCPM)
- ZFYVE28: (cell type enhanced, 182.2 nCPM)
- NLK: (cell type enhanced, 931.6 nCPM)
- PLEKHA7: (cell type enhanced, 728.7 nCPM)
- WNK2: (cell type enhanced, 474.1 nCPM)
- ATP7B: (cell type enhanced, 64.2 nCPM)
- INA: (cell type enhanced, 51.8 nCPM)
- BACH2: (cell type enhanced, 722.5 nCPM)
- CCSER1: (cell type enhanced, 3833.9 nCPM)
- PDE6C: (cell type enriched, 262.9 nCPM)
- CHRNA3 (cholinergic receptor nicotinic alpha 3 subunit): (cell type enhanced, 159.4 nCPM)
- VWCE: (cell type enhanced, 47.6 nCPM)
- FBXO22: (cell type enhanced, 198.7 nCPM)
- UTS2: (cell type enhanced, 8.3 nCPM)
- GTF3C1: (cell type enhanced, 161.5 nCPM)
- SEBOX: (cell type enhanced, 2.1 nCPM)
- AGAP1 (ArfGAP with GTPase domain, ankyrin repeat and PH domain 1): (cell type enhanced, 3715.9 nCPM)
- TMED8 (transmembrane p24 trafficking protein family member 8): (cell type enhanced, 169.7 nCPM)
- FSD1L: (cell type enhanced, 848.7 nCPM)
- RPS6KL1: (cell type enhanced, 58.0 nCPM)
- SSX2IP: (cell type enhanced, 345.7 nCPM)
- EEPD1: (cell type enhanced, 256.7 nCPM)
- ATXN1L: (cell type enhanced, 93.2 nCPM)
- TMEM229B: (cell type enhanced, 89.0 nCPM)
- TOP6BL: (cell type enhanced, 260.8 nCPM)
- JCAD: (cell type enhanced, 66.2 nCPM)
- RGS11: (cell type enhanced, 49.7 nCPM)
- RP1L1: (group enriched, 12.4 nCPM)
- FGF1: (group enriched, 583.8 nCPM)
- ASCL5: (cell type enhanced, 2.1 nCPM)
- CSRNP3: (cell type enhanced, 310.5 nCPM)
- PALS2: (cell type enhanced, 188.4 nCPM)
- SIX6: (cell type enhanced, 47.6 nCPM)
- TMEM145: (cell type enhanced, 20.7 nCPM)
- GSC2: (group enriched, 2.1 nCPM)
- WDTC1: (cell type enhanced, 176.0 nCPM)
- IGSF11: (cell type enhanced, 484.4 nCPM)
- GNB5: (cell type enhanced, 380.9 nCPM)
- L2HGDH: (cell type enhanced, 211.2 nCPM)
- THBS4: (cell type enhanced, 113.9 nCPM)
- FSCN2: (cell type enhanced, 18.6 nCPM)
- KCNV2: (group enriched, 732.8 nCPM)
- MYO9B: (cell type enhanced, 540.3 nCPM)
- CDK5R2: (cell type enhanced, 20.7 nCPM)
- KATNIP: (cell type enhanced, 225.6 nCPM)
- FBXO36: (cell type enhanced, 113.9 nCPM)
- PPIP5K1: (cell type enhanced, 93.2 nCPM)
- CHN1: (cell type enhanced, 236.0 nCPM)
- CATSPER2: (cell type enhanced, 196.7 nCPM)
- FIGNL2: (cell type enhanced, 8.3 nCPM)
- TUB: (cell type enhanced, 149.0 nCPM)
- CHRM4: (cell type enhanced, 6.2 nCPM)
- SPECC1: (cell type enhanced, 184.2 nCPM)
- CNGB3: (group enriched, 855.0 nCPM)
- CDK5R1: (cell type enhanced, 16.6 nCPM)
- LRP2BP: (cell type enhanced, 101.4 nCPM)
- DIXDC1: (cell type enhanced, 252.6 nCPM)
- AP3B2: (cell type enhanced, 115.9 nCPM)
- MBLAC2: (cell type enhanced, 39.3 nCPM)
- PPP3CC: (cell type enhanced, 428.5 nCPM)
- OR2AG1: (cell type enhanced, 4.1 nCPM)
- RARB: (cell type enhanced, 302.2 nCPM)
- MAP4: (cell type enhanced, 1467.7 nCPM)
- ELFN1 (extracellular leucine rich repeat and fibronectin type III domain containing 1): (cell type enhanced, 62.1 nCPM)
- CLCN4: (cell type enhanced, 151.1 nCPM)
- CELF3: (cell type enhanced, 43.5 nCPM)
- ERC2: (cell type enhanced, 546.5 nCPM)
- EML1 (EMAP like 1): (cell type enhanced, 430.6 nCPM)
- SYT3: (cell type enhanced, 8.3 nCPM)
- PALB2: (cell type enhanced, 53.8 nCPM)
- EYS: (group enriched, 6630.6 nCPM)
- EPHA10: (cell type enhanced, 126.3 nCPM)
- ZFP1: (cell type enhanced, 18.6 nCPM)
- LRRC43: (cell type enhanced, 37.3 nCPM)
- SGIP1: (cell type enhanced, 1188.2 nCPM)
- SLC9B2: (cell type enhanced, 89.0 nCPM)
- MYO3B: (cell type enhanced, 1459.4 nCPM)
- ASIC4: (cell type enhanced, 64.2 nCPM)
- LHFPL3: (group enriched, 1598.1 nCPM)
- CDHR1: (cell type enhanced, 358.1 nCPM)
- PRR16: (cell type enhanced, 569.3 nCPM)
- CC2D2A: (cell type enhanced, 1678.9 nCPM)
- CFAP95: (cell type enhanced, 72.5 nCPM)
- SYP: (cell type enhanced, 285.7 nCPM)
- RHBDL3: (cell type enhanced, 111.8 nCPM)
- NDNF: (cell type enhanced, 68.3 nCPM)
- RSKR: (cell type enhanced, 14.5 nCPM)
- PDE6H: (cell type enriched, 2260.6 nCPM)
- CADM2: (cell type enhanced, 5550.0 nCPM)
- NEU3: (cell type enhanced, 84.9 nCPM)
- FRMPD2: (cell type enhanced, 399.5 nCPM)
- KCNB2: (cell type enhanced, 5059.4 nCPM)
- FSBP: (cell type enhanced, 4.1 nCPM)
- DPYSL3: (cell type enhanced, 1140.6 nCPM)
- C7orf33: (cell type enhanced, 49.7 nCPM)
- BBS4: (cell type enhanced, 151.1 nCPM)
- EPB41: (cell type enhanced, 900.5 nCPM)
- AGBL4: (cell type enhanced, 2521.4 nCPM)
- GALNT13: (cell type enhanced, 1258.6 nCPM)
- EVL: (cell type enhanced, 476.1 nCPM)
- MFSD11: (cell type enhanced, 370.6 nCPM)
- RCBTB1: (cell type enhanced, 147.0 nCPM)
- ACOT7 (acyl-CoA thioesterase 7): (cell type enhanced, 144.9 nCPM)
- NEURL1: (cell type enhanced, 296.0 nCPM)
- CAMK1D: (group enriched, 4045.0 nCPM)
- DHDDS: (cell type enhanced, 279.5 nCPM)
- OPN1SW: (cell type enriched, 182.2 nCPM)
- MSI1: (cell type enhanced, 99.4 nCPM)
- IQCK: (cell type enhanced, 227.7 nCPM)
- REEP2 (receptor accessory protein 2): (cell type enhanced, 97.3 nCPM)
- MATCAP2: (cell type enhanced, 101.4 nCPM)
- NPAS1: (cell type enhanced, 29.0 nCPM)
- PLAAT1: (cell type enhanced, 140.8 nCPM)
- SLC6A6: (cell type enhanced, 1099.2 nCPM)
- LHFPL4 (LHFPL tetraspan subfamily member 4): (cell type enhanced, 130.4 nCPM)
- LMAN1L: (cell type enhanced, 2.1 nCPM)
- GRK7: (cell type enriched, 333.3 nCPM)
- RTN1: (cell type enhanced, 511.3 nCPM)
- PRTG (protogenin): (cell type enhanced, 287.7 nCPM)
- VANGL2: (cell type enhanced, 24.8 nCPM)
- CFAP46: (cell type enhanced, 111.8 nCPM)
- NPM2: (cell type enhanced, 29.0 nCPM)
- GRIPAP1: (cell type enhanced, 136.6 nCPM)
- LHX4: (cell type enhanced, 60.0 nCPM)
- AKAP9: (cell type enhanced, 1923.1 nCPM)
- SCN3A: (cell type enhanced, 304.3 nCPM)
- MAP3K19: (cell type enhanced, 89.0 nCPM)
- CFAP99 (cilia and flagella associated protein 99): (cell type enhanced, 16.6 nCPM)
- ACER2: (cell type enhanced, 215.3 nCPM)
- SLC4A8: (cell type enhanced, 219.4 nCPM)
- NANOG: (cell type enhanced, 2.1 nCPM)
- CNKSR2: (cell type enhanced, 194.6 nCPM)
- RD3L: (cell type enhanced, 29.0 nCPM)
- GNB3: (group enriched, 877.7 nCPM)
- BACE1: (cell type enhanced, 180.1 nCPM)
- MAP6: (cell type enhanced, 308.4 nCPM)
- ARK2C: (cell type enhanced, 93.2 nCPM)
- CPLX3 (complexin 3): (cell type enhanced, 2.1 nCPM)
- CLEC20A: (cell type enhanced, 26.9 nCPM)
- GNGT2: (cell type enriched, 385.0 nCPM)
- IMPDH1 (inosine monophosphate dehydrogenase 1): (cell type enhanced, 89.0 nCPM)
- GUCA1B: (group enriched, 1039.2 nCPM)
- MAPKBP1: (cell type enhanced, 335.4 nCPM)
- RASGRF2: (cell type enhanced, 633.5 nCPM)
- TMEM244: (group enriched, 109.7 nCPM)
- GOLGA1: (cell type enhanced, 186.3 nCPM)
- RNF150: (cell type enhanced, 571.4 nCPM)
- CDKL5: (cell type enhanced, 223.6 nCPM)
- PAQR4: (cell type enhanced, 49.7 nCPM)
- CCDC177: (cell type enhanced, 4.1 nCPM)
- TLX2: (cell type enhanced, 4.1 nCPM)
- ELOVL2: (cell type enhanced, 161.5 nCPM)
- ENSG00000272980: (cell type enhanced, 26.9 nCPM)
- JAM2: (cell type enhanced, 64.2 nCPM)
- VLDLR: (cell type enhanced, 62.1 nCPM)
- AFF2: (cell type enhanced, 238.1 nCPM)
- DPYSL4 (dihydropyrimidinase like 4): (cell type enhanced, 62.1 nCPM)
- KLHL34: (cell type enhanced, 10.4 nCPM)
- KRT26: (cell type enhanced, 2.1 nCPM)
- RIMS2: (cell type enhanced, 3568.9 nCPM)
- BCO2: (cell type enhanced, 283.6 nCPM)
- PADI2: (cell type enhanced, 231.9 nCPM)
- PPP1R37: (cell type enhanced, 2.1 nCPM)
- LDLRAD4: (cell type enhanced, 1705.8 nCPM)
- CPLX4: (group enriched, 248.4 nCPM)
- F2RL2: (cell type enhanced, 6.2 nCPM)
- MAN1C1 (mannosidase alpha class 1C member 1): (cell type enhanced, 356.1 nCPM)
- CERKL: (cell type enhanced, 84.9 nCPM)
- CLEC4F: (cell type enhanced, 12.4 nCPM)
- RGS9BP: (group enriched, 35.2 nCPM)
- PSD: (cell type enhanced, 111.8 nCPM)
- TRPC3: (cell type enhanced, 43.5 nCPM)
- FSTL4: (cell type enhanced, 573.4 nCPM)
- AMER3: (cell type enhanced, 6.2 nCPM)
- MAST1: (cell type enhanced, 101.4 nCPM)
- UBE2Q2: (cell type enhanced, 356.1 nCPM)
- RGS20: (group enriched, 211.2 nCPM)
- LPCAT1: (cell type enhanced, 39.3 nCPM)
- OPN1MW: (cell type enriched, 29.0 nCPM)
- PPM1E (protein phosphatase, Mg2+/Mn2+ dependent 1E): (cell type enhanced, 1397.3 nCPM)
- IGDCC3: (cell type enhanced, 37.3 nCPM)
- PTPN13: (cell type enhanced, 877.7 nCPM)
- NIM1K: (cell type enhanced, 149.0 nCPM)
- PHLPP2: (cell type enhanced, 322.9 nCPM)
- MAP1B: (cell type enhanced, 813.6 nCPM)
- CCDC92B: (cell type enhanced, 12.4 nCPM)
- SLC6A9: (cell type enhanced, 35.2 nCPM)
- EIF4E1B: (cell type enhanced, 47.6 nCPM)
- PEX5L: (cell type enhanced, 2577.3 nCPM)
- FAM78B (family with sequence similarity 78 member B): (group enriched, 310.5 nCPM)
- NRCAM: (cell type enhanced, 743.2 nCPM)
- TAFA4 (TAFA chemokine like family member 4): (group enriched, 511.3 nCPM)
- KREMEN2: (cell type enhanced, 8.3 nCPM)
- INSM2: (cell type enhanced, 4.1 nCPM)
- BRICD5: (cell type enhanced, 10.4 nCPM)
- PACSIN1: (group enriched, 138.7 nCPM)
- CRB1 (crumbs cell polarity complex component 1): (cell type enhanced, 254.6 nCPM)
- SRRM4: (cell type enhanced, 1051.6 nCPM)
- CRB2: (cell type enhanced, 49.7 nCPM)
- STX3: (cell type enhanced, 250.5 nCPM)
- IMPG1: (group enriched, 1053.7 nCPM)
- CDH22: (cell type enhanced, 37.3 nCPM)
- WWC1: (cell type enhanced, 1037.1 nCPM)
- WDR62: (cell type enhanced, 124.2 nCPM)
- ADGRV1: (cell type enhanced, 931.6 nCPM)
- MARCHF8: (cell type enhanced, 291.9 nCPM)
- SLC17A7: (group enriched, 279.5 nCPM)
- IGSF9: (cell type enhanced, 49.7 nCPM)
- TLCD3B: (cell type enhanced, 97.3 nCPM)
- ZNF385B: (cell type enhanced, 720.4 nCPM)
- MSH2: (cell type enhanced, 294.0 nCPM)
- SYT1: (cell type enhanced, 3036.9 nCPM)
- GDPD5: (cell type enhanced, 231.9 nCPM)
- NRG1: (cell type enhanced, 1484.3 nCPM)
- MEAK7: (cell type enhanced, 149.0 nCPM)
- PGBD5: (cell type enhanced, 70.4 nCPM)
- MPPED2: (cell type enhanced, 621.0 nCPM)
- GRM2: (group enriched, 4.1 nCPM)
- HTT: (cell type enhanced, 349.8 nCPM)
- POLR3G: (cell type enhanced, 60.0 nCPM)
- ABCG4: (cell type enhanced, 35.2 nCPM)
- GJD2: (cell type enhanced, 33.1 nCPM)
- MAK: (cell type enhanced, 1004.0 nCPM)
- ENSG00000254706: (cell type enhanced, 31.1 nCPM)
- PPM1H: (cell type enhanced, 376.8 nCPM)
- FYCO1: (cell type enhanced, 97.3 nCPM)
- ENSG00000258311: (cell type enhanced, 2.1 nCPM)
- CIART: (cell type enhanced, 45.5 nCPM)
- CEP170B: (cell type enhanced, 113.9 nCPM)
- TLCD5: (cell type enhanced, 53.8 nCPM)
- DDX10: (cell type enhanced, 354.0 nCPM)
- SLC9C2: (cell type enhanced, 95.2 nCPM)
- LYSMD1: (cell type enhanced, 16.6 nCPM)
- KIAA0825: (cell type enhanced, 612.8 nCPM)
- IGFL3: (cell type enhanced, 2.1 nCPM)
- SV2B: (cell type enhanced, 614.8 nCPM)
- MEGF9: (cell type enhanced, 857.0 nCPM)
- DCLK3 (doublecortin like kinase 3): (cell type enhanced, 10.4 nCPM)
- P3H3: (cell type enhanced, 80.7 nCPM)
- ENSG00000271810: (cell type enhanced, 4.1 nCPM)
- LIN28B: (cell type enhanced, 68.3 nCPM)
- SEMA6D: (cell type enhanced, 888.1 nCPM)
- ENSG00000255835: (cell type enhanced, 10.4 nCPM)
- HS3ST3B1: (cell type enhanced, 171.8 nCPM)
- XKR4: (cell type enhanced, 426.4 nCPM)
- CNGA4 (cyclic nucleotide gated channel subunit alpha 4): (cell type enhanced, 16.6 nCPM)
- CORO2B: (cell type enhanced, 190.5 nCPM)
- SAMD7: (group enriched, 78.7 nCPM)
- CNGA3: (cell type enhanced, 43.5 nCPM)
- GUCA1C: (cell type enriched, 596.2 nCPM)
- UNC119: (cell type enhanced, 8.3 nCPM)
- ENSG00000268133: (cell type enhanced, 4.1 nCPM)
- NDRG3: (cell type enhanced, 225.6 nCPM)
- STXBP5L: (cell type enhanced, 494.8 nCPM)
- FAM222A: (cell type enhanced, 89.0 nCPM)
- TMEM169: (cell type enhanced, 33.1 nCPM)
- ENSG00000276302: (cell type enhanced, 8.3 nCPM)
- ZNF787: (cell type enhanced, 132.5 nCPM)
- SH3GL2: (cell type enhanced, 443.0 nCPM)
- ZFR2: (cell type enhanced, 84.9 nCPM)
- FAM169A: (cell type enhanced, 383.0 nCPM)
- FRMD4B: (cell type enhanced, 1235.9 nCPM)
- ENSG00000257767: (cell type enhanced, 6.2 nCPM)
- PCARE: (cell type enhanced, 39.3 nCPM)
- KLHL28: (cell type enhanced, 267.0 nCPM)
- NPTX1: (group enriched, 107.6 nCPM)
- ANKRD33B: (cell type enhanced, 1165.5 nCPM)
- FBXL14: (cell type enhanced, 93.2 nCPM)
- PLA2G5: (cell type enhanced, 296.0 nCPM)
- FZD3: (cell type enhanced, 132.5 nCPM)
- ANO2: (cell type enhanced, 1062.0 nCPM)
- ARL13B: (cell type enhanced, 240.1 nCPM)
- AGTPBP1: (cell type enhanced, 676.9 nCPM)
- DUSP26: (cell type enhanced, 35.2 nCPM)
- GUCY2D: (cell type enhanced, 82.8 nCPM)
- KCNIP2: (cell type enhanced, 26.9 nCPM)
- AFF1: (cell type enhanced, 1283.5 nCPM)
- SNAP91: (cell type enhanced, 492.7 nCPM)
- HRH4 (histamine receptor H4): (cell type enhanced, 4.1 nCPM)
- MPP4: (group enriched, 1343.5 nCPM)
- HACE1: (cell type enhanced, 126.3 nCPM)
- DRC3: (cell type enhanced, 84.9 nCPM)
- OPN1LW: (cell type enriched, 1012.3 nCPM)
- RDH12: (cell type enhanced, 149.0 nCPM)
- ENSG00000269095: (cell type enhanced, 2.1 nCPM)
- PIWIL1 (piwi like RNA-mediated gene silencing 1): (cell type enhanced, 8.3 nCPM)
- DLGAP3: (cell type enhanced, 31.1 nCPM)
- PTK7: (cell type enhanced, 184.2 nCPM)
- SCN5A: (cell type enhanced, 51.8 nCPM)
- CDH2: (cell type enhanced, 714.2 nCPM)
- SEZ6 (seizure related 6 homolog): (cell type enhanced, 37.3 nCPM)
- SYN2: (cell type enhanced, 144.9 nCPM)
- LIPG: (cell type enhanced, 161.5 nCPM)
- SLC24A2: (cell type enhanced, 2155.0 nCPM)
- ADCY1: (cell type enhanced, 598.3 nCPM)
- SALL1: (cell type enhanced, 37.3 nCPM)
- ZMYND19: (group enriched, 109.7 nCPM)
- FABP12: (cell type enhanced, 163.5 nCPM)
- B3GLCT: (cell type enhanced, 178.0 nCPM)
- IGDCC4: (cell type enhanced, 64.2 nCPM)
- ESPN: (cell type enhanced, 147.0 nCPM)
- SNAP25: (cell type enhanced, 308.4 nCPM)
- DRD4: (cell type enhanced, 8.3 nCPM)
- RCVRN: (group enriched, 619.0 nCPM)
- OR6A2: (cell type enhanced, 6.2 nCPM)
- SERINC4: (cell type enhanced, 4.1 nCPM)
- PRELID2: (cell type enriched, 2117.7 nCPM)
- RHOBTB1: (cell type enhanced, 679.0 nCPM)
- CKB: (cell type enhanced, 2246.1 nCPM)
